Gene list: Cysteine-type Peptidase Activity (GO:0008234)
Species: Homo sapiens
Database: Enrichr library GO Molecular Function 2026
Set type: genes annotated to a Gene Ontology molecular function
Resource: http://www.geneontology.org/

Genes (153):
ALG13, ATG4A, ATG4B, ATG4C, ATG4D, ATXN3, ATXN3L, BAP1, BLMH, CAPN15, CAPN2, CAPN3, CAPN7, CASP1, CASP10, CASP12, CASP14, CASP2, CASP3, CASP4, CASP5, CASP6, CASP7, CASP8, CASP9,
CFLAR, CSTL1, CTSB, CTSC, CTSD, CTSF, CTSH, CTSK, CTSL, CTSO, CTSS, CTSV, CTSW, CTSZ, CYLD, DESI2, ESPL1, GGH, HINT1, JOSD1, JOSD2, LGMN, MALT1, MINDY3, OTUB1,
OTUB2, OTUD1, OTUD3, OTUD4, OTUD5, OTUD6A, OTUD6B, OTUD7A, OTUD7B, OTULIN, PAN2, PDIA3, RCE1, SENP1, SENP2, SENP3, SENP5, SFRP1, TANK, TINAG, TINAGL1, TNFAIP3, UCHL1, UCHL3, UCHL5,
UFD1, UFSP1, UFSP2, USP1, USP10, USP11, USP12, USP13, USP14, USP15, USP16, USP17L1, USP17L10, USP17L11, USP17L12, USP17L13, USP17L15, USP17L17, USP17L18, USP17L19, USP17L2, USP17L20, USP17L21, USP17L22, USP17L24,
USP17L3, USP17L4, USP17L5, USP17L7, USP17L8, USP18, USP19, USP2, USP20, USP21, USP22, USP24, USP25, USP26, USP27X, USP28, USP29, USP3, USP30, USP31, USP32, USP33, USP34, USP35, USP36,
USP37, USP38, USP39, USP4, USP40, USP42, USP43, USP44, USP45, USP46, USP47, USP48, USP49, USP5, USP50, USP51, USP53, USP54, USP6, USP7, USP8, USP9X, USP9Y, USPL1, VCPIP1,
YOD1, ZC3H12A, ZRANB1
